# Naive T(Th0) cell, Cerebrospinal fluid

Organism: Homo sapiens
Source: CellMarker 2.0
Tissue: Cerebrospinal fluid
Condition: normal

Marker genes (4):
- NOSIP (nitric oxide synthase interacting protein): experiment (PMID 34504491)
- CCR7 (C-C motif chemokine receptor 7): experiment (PMID 34504491)
- TCF7 (transcription factor 7): experiment (PMID 34504491)
- LEF1 (lymphoid enhancer binding factor 1): experiment (PMID 34504491)

Cell Ontology: CL:0000898
Papers: The Role of Hemoglobin Subunit Delta in the Immunopathy of Multiple Sclerosis: Mitochondria Matters. Frontiers in immunology 2021 (PMID 34504491)
